microRNA set: embryonic skeletal limb joint morphogenesis (GO:0036023)
Species: Homo sapiens
Database: miEAA, GO Annotations indirect mature

microRNAs (51):
hsa-miR-4765 hsa-miR-3973 hsa-miR-520g-3p hsa-miR-34a-3p hsa-miR-3144-3p hsa-miR-506-5p hsa-miR-624-3p hsa-miR-607 hsa-miR-30a-5p hsa-miR-320a-3p hsa-miR-744-5p hsa-miR-8062 hsa-miR-200a-3p hsa-miR-142-3p hsa-miR-331-3p hsa-miR-21-5p hsa-miR-183-3p hsa-miR-200a-5p hsa-miR-155-5p hsa-miR-5586-3p hsa-miR-1226-3p hsa-miR-4474-3p hsa-miR-370-3p hsa-miR-7849-3p hsa-miR-520h
hsa-miR-3688-5p hsa-miR-532-3p hsa-miR-181a-5p hsa-miR-93-5p hsa-miR-875-5p hsa-miR-34c-3p hsa-miR-885-5p hsa-miR-7108-5p hsa-miR-124-3p hsa-miR-451a hsa-miR-891a-3p hsa-miR-200c-3p hsa-miR-375-3p hsa-miR-221-3p hsa-miR-122b-5p hsa-miR-4255 hsa-miR-101-3p hsa-miR-3162-3p hsa-miR-548l hsa-miR-512-5p hsa-miR-5010-3p hsa-miR-2113 hsa-miR-34a-5p hsa-miR-34b-5p hsa-miR-214-3p
hsa-miR-150-3p
